# Abnormality of the temporomandibular joint

Organism: Homo sapiens
Source: Human Phenotype Ontology gene annotations

An anomaly of the temporomandibular joint.

Genes with this phenotype in their diseases (14):
- GNAI3 (G protein subunit alpha i3): Auriculocondylar syndrome (ORPHA:137888, frequent)
- PLCB4 (phospholipase C beta 4): Auriculocondylar syndrome (ORPHA:137888, frequent)
- PTPN22 (protein tyrosine phosphatase non-receptor type 22): Rheumatoid factor-negative polyarticular juvenile idiopathic arthritis (ORPHA:85408, occasional)
- EDN1 (endothelin 1): Auriculocondylar syndrome (ORPHA:137888, frequent)
- IL2RA (interleukin 2 receptor subunit alpha): Rheumatoid factor-negative polyarticular juvenile idiopathic arthritis (ORPHA:85408, occasional)
- IL2RB (interleukin 2 receptor subunit beta): Rheumatoid factor-negative polyarticular juvenile idiopathic arthritis (ORPHA:85408, occasional)
- COL5A1 (collagen type V alpha 1 chain): Classical Ehlers-Danlos syndrome (ORPHA:287, occasional)
- ANKRD55 (ankyrin repeat domain 55): Rheumatoid factor-negative polyarticular juvenile idiopathic arthritis (ORPHA:85408, occasional)
- COL1A1 (collagen type I alpha 1 chain): Classical Ehlers-Danlos syndrome (ORPHA:287, occasional)
- STAT4 (signal transducer and activator of transcription 4): Rheumatoid factor-negative polyarticular juvenile idiopathic arthritis (ORPHA:85408, occasional)
- LAMA2 (laminin subunit alpha 2): Laminin subunit alpha 2-related congenital muscular dystrophy (ORPHA:258, frequent)
- COL5A2 (collagen type V alpha 2 chain): Classical Ehlers-Danlos syndrome (ORPHA:287, occasional)
- CD247 (CD247 molecule): Rheumatoid factor-negative polyarticular juvenile idiopathic arthritis (ORPHA:85408, occasional)
- PTPN2 (protein tyrosine phosphatase non-receptor type 2): Rheumatoid factor-negative polyarticular juvenile idiopathic arthritis (ORPHA:85408, occasional)

Further genes annotated to more specific terms (6):
SF3B4, PIK3CA, ZMPSTE24, COL3A1, LMNA, VPS13A

Identifier: HP:0010754
Synonyms: Abnormality of the jaw joint; Anomaly of the temporomandibular joint; Deformity of the jaw joint; Malformation of jaw joint
Parent terms: is a Abnormal mandible morphology
Child terms with annotated genes: Temporomandibular joint ankylosis (5); Temporomandibular joint crepitus (1); Temporomandibular joint dislocation (1)
